# mitochondria-nucleus signaling pathway

Organism: Canis lupus familiaris
Source: Gene Ontology annotations
Aspect: biological process
Evidence codes: IEA electronic annotation

The series of molecular signals that forms a pathway of communication from the mitochondria to the nucleus and initiates cellular changes in response to changes in mitochondrial function.

Genes annotated directly (1):
- SLC25A33 (solute carrier family 25 member 33): involved in, IEA

Identifier: GO:0031930
Synonyms: mitochondria-nucleus signal transduction; mitochondrial signaling pathway; mitochondrial signalling pathway; retrograde response
Parent terms: is a intracellular signal transduction
